# GO0016604 nuclear body

Organism: Mus musculus
Source: miEAA, miRWalk GO mature

microRNAs (21):
- mmu-miR-30e-5p
- mmu-miR-149-5p
- mmu-miR-340-5p
- mmu-miR-34b-5p
- mmu-miR-142a-3p
- mmu-miR-200b-3p
- mmu-miR-451a
- mmu-miR-494-3p
- mmu-let-7b-5p
- mmu-miR-301b-3p
- mmu-miR-7b-5p
- mmu-miR-709
- mmu-let-7c-5p
- mmu-miR-2861
- mmu-miR-297a-5p
- mmu-miR-17-5p
- mmu-miR-124-3p
- mmu-miR-9-5p
- mmu-miR-155-5p
- mmu-miR-15a-5p
- mmu-miR-449a-5p
